WP_TNF_ALPHA_NF_KB_SIGNALING_PATHWAY
Mus musculus, MSigDB 2026.2.Mm, WikiPathways

TNF alpha NF kB signaling pathway

Exact source: WP246

Members (181):
Unc5cl, Cflar, Hsp90aa1, Dpf2, Psmc1, Tifa, Casp8, Faf1, Fadd, Mcm5, Csnk2b, Ywhag, Psmc3, Ywhah, Pebp1, Rpl30, Polr1d, Pml, Traf1, Rasal2, Nfkb1, Casp3, Ppp1r13l, Ikbkg, Src,
Pdcd2, Psmd7, Tab3, Relb, Birc2, Psmd6, Dcaf7, Flna, Usp11, Zfand5, Cradd, Ube2i, Trpc4ap, Polr2h, Smarce1, Psmd13, Tnfrsf11a, Ywhae, Rps11, Dap, Akap8, Akt1, Mcc, Cops3, Fkbp5,
Polr1b, Polr1e, Rela, Rps13, Casp8ap2, Cav1, Tab1, Gsk3b, Rack1, Nfkbiz, Psmd1, Csnk2a2, Cul1, Txlna, Prkaca, Tnfrsf1b, Azi2, Hspb1, Tnip1, Pkn1, Nr2c2, Tank, Gtf2i, Cdc34, Eif4a3,
Map3k1, Ripk3, Psmb5, Cyld, Tbk1, Map3k8, Peg3, Traip, Nsmaf, Map3k3, Nlrp4e, Rel, Rnf216, Mcm7, Rpl4, Commd1, Csnk2a1, Nkiras2, Ywhab, Stat1, Tnfrsf1a, Kpna3, Hsp90ab1, Fbl, Ccar2,
Crebbp, Bcl3, Hdac1, Prkcz, Ptk2, Birc3, Tradd, Usp2, Ptpn11, Polr1c, Gab1, Nfkbia, Smarca4, Tnf, Map2k5, Fancd2, Rps6ka5, Fbxw11, Hdac6, Smarcb1, Ppp2ca, Psmc2, Nfkbie, Kpna2, Rnf25,
Casp2, Kcnq1, Traf3, Papola, Ktn1, Smarcc1, Psmd12, Chuk, Sumo1, Rpl6, Tab2, Ddx3x, Hdac2, Traf6, Kpna6, Nfkb2, Tnfrsf8, Lrpprc, Bag4, Casp7, Traf4, Polr1g, Tnfaip3, Iqgap2, Btrc,
Ywhaz, Ripk2, Elp1, G3bp2, Polr1a, Glg1, Rpl8, Map3k2, Nkiras1, Traf5, Akt2, Smarcc2, Nfkbib, Skp1, Psmd3, Ikbke, Ripk1, Bcl7a, Actl6a, Cdc37, Map3k14, Mark2, Pias3, Rps6kb1, Ikbkb,
Alpl, Pfdn2, Traf2, Capn3, Tnip2, Mtif2
